# negative thymic T cell selection (GO:0045060)

Organism: Homo sapiens
Source: miEAA, GO Annotations indirect mature

microRNAs (34):
hsa-miR-1292-3p, hsa-miR-1301-3p, hsa-miR-133b, hsa-miR-143-3p, hsa-miR-1471, hsa-miR-147a, hsa-miR-148b-3p, hsa-miR-1913, hsa-miR-200c-3p, hsa-miR-223-5p, hsa-miR-297, hsa-miR-324-3p, hsa-miR-335-5p, hsa-miR-3688-5p, hsa-miR-378a-3p, hsa-miR-409-5p, hsa-miR-4313, hsa-miR-4666a-5p, hsa-miR-4708-5p, hsa-miR-4770, hsa-miR-4781-3p, hsa-miR-506-3p, hsa-miR-548az-5p, hsa-miR-548t-5p, hsa-miR-567,
hsa-miR-576-3p, hsa-miR-595, hsa-miR-6088, hsa-miR-6818-5p, hsa-miR-6867-5p, hsa-miR-6882-3p, hsa-miR-6887-3p, hsa-miR-7108-3p, hsa-miR-93-5p
